# glycerophospholipid biosynthetic process

Organism: Candida albicans SC5314
Source: Gene Ontology annotations
Aspect: biological process
Evidence codes: IBA biological aspect of ancestor; IDA direct assay; IMP mutant phenotype

The chemical reactions and pathways resulting in the formation of glycerophospholipids, any derivative of glycerophosphate that contains at least one O-acyl, O-alkyl, or O-alkenyl group attached to the glycerol residue.

Genes annotated directly (3):
- CAALFM_C105160CA (uncharacterized protein): involved in, IBA
- LPT1 (lysophospholipid acyltransferase): acts upstream of or within, IDA PMID:24406902; IMP PMID:24406902 | involved in, IBA
- SRG1: involved in, IBA

Further genes annotated to more specific terms (64):
CAALFM_C704090CA PIS1 CDS1 GPI19 CAALFM_C600490WA PCT1 CHO1 GPI14 CAALFM_C601340CA CAALFM_C407200CA MCD4 SLC1 DPM1 PIKA HAL21 GPI1 GWT1 SMP3 HAL22 CAALFM_C505210WA MUQ1 ARV1 CAALFM_C601370WA CAALFM_C503460CA SPT14
GPI13 STT4 PTH1 CAALFM_C300470WA CAALFM_C304350CA PIKALPHA AYR1 CWH43 VPS34 CAALFM_C104280CA GPC1 CHO2 CAALFM_C100100CA SEC14 GUP1 GPI2 PLD1 AYR2 OPI3 GPI15 PEL1 MSS4 EPT1 GPI7 PSD2
CAALFM_C105980WA CAALFM_CR08430WA FAB1 C3_03130C_A PSD1 CAALFM_C208690CA CAALFM_C305300CA ERI1 ICE2 CAALFM_C701320WA CAALFM_C505040WA KCS1 IPK2 CAALFM_C200790CA

Identifier: GO:0046474
Synonyms: glycerophospholipid anabolism; glycerophospholipid biosynthesis; glycerophospholipid formation; glycerophospholipid synthesis; phosphoglyceride biosynthesis; phosphoglyceride biosynthetic process
Parent terms: is a glycerophospholipid metabolic process; is a phospholipid biosynthetic process; is a glycerolipid biosynthetic process
Child terms with annotated genes: GPI anchor biosynthetic process (23); phosphatidylethanolamine biosynthetic process (7); phosphatidic acid biosynthetic process (11); phosphatidylglycerol biosynthetic process (5); phosphatidylcholine biosynthetic process (8); phosphatidylserine biosynthetic process (3); phosphatidylinositol biosynthetic process (2); CDP-diacylglycerol biosynthetic process (2); phosphatidylinositol phosphate biosynthetic process (11)
